juvenile idiopathic arthritis
Homo sapiens, GenCC gene-disease validity submissions

Identifier: MONDO:0011429

Genes (1):
- MIF (macrophage migration inhibitory factor): limited (autosomal dominant, PanelApp Australia)
